# ONECUT2 (one cut homeobox 2)

Organism: Homo sapiens
Source: ChEA3 tissue library, retina
Content: genes co-expressed with the factor in samples of this tissue

Co-expressed genes (299):
DACH2, DCX, CD24, MSANTD3-TMEFF1, KLHL14, DCC, NHLH2, RP11-57G22.1, CTC-278L1.1, XPR1, NUP62CL, SLC18A2, HMGCS1, TEKT1, MLLT11, NOVA2, NUDT11, STMN2, SLC7A3, ZNF711, ZNF738, ELAVL4, GREB1L, SCUBE3, MTND6P21,
ELAVL2, MTCYBP21, WSB1, C14orf132, RP11-420K14.2, TMSB15A, POU4F2, LRRC55, IRS4, S1PR3, FNDC5, DNMT3B, KLF7, ISL1, KIF5C, NASP, HMGCR, CDH20, KLHL1, ADAMTS18, H2BW2, CALM2, ATOH7, KIAA0408, EBF3,
SEZ6L, CBLN2, TMEM121B, LGR5, NKAIN1, CRABP1, ASXL3, GNG2, TMEM169, CNR1, FGFBP3, MSI2, RP6-24A23.6, WASF1, POU6F2, SESTD1, ZC2HC1A, IPMKP1, HEY1, GRIA2, SERTM2, GOLGA6L9, ZIC3, RAB31, RP11-420K14.3,
CACNG4, TEX26, YPEL1, STMN1, TOX, EBF1, CHRNB3, ELAVL3, VANGL2, PGM2L1, RP11-182J1.14, NSG1, MAGEE2, FNBP1L, TMSB15B, CD200, REEP1, NAALAD2, SYT4, ADCYAP1, IRX2, PAX6, RFPL4B, TUBA1A, TFAP2D,
PAK5, FRRS1L, GAP43, ZIK1, NXF4, MAPK8, STX7, NHLH1, VASH2, POU2F2, INA, SMARCE1, RBM41, IGF2BP1, CTD-2542C24.3, SOX3, HMGB3, SLC6A2, SLC4A8, HNRNPA1, PTPRO, CCNA1, ZNF154, ATAT1, SYT7,
HS3ST5, LIPI, AGPAT4, SHISA7, UBTD2, FSTL4, HNRNPDL, HNRNPA3, GALP, FOXN4, BNIP3P9, GPR173, MSL1, TCEAL7, MBTD1, TTLL9, RADX, DRP2, PLEKHG1, RP11-242D8.2, PEG3, MTMR4, ZNF521, ZKSCAN2, FGF9,
HMGN2P15, GTF2IP4, INPP5F, SEPTIN3, DPY19L3, ZIC2, NCBP3, TRIM24, ZIC5, SHISA6, JAKMIP2, PKIA, GREB1, ZFTA, FAR2, ZNF528, C14orf39, MSTN, KCNE5, CEP41, ADAM11, CUX2, RP11-166N6.1, ATL1, TENM3,
PDE7A, MEX3A, TP53BP1, H3-3A, SMAD9, TRAPPC13P1, TRIM45, RNF10P1, ONECUT3, NCAN, SMIM18, ARK2C, BNIP3P15, RNF38, RNF175, LUC7L, COCH, PTF1A, DPYSL5, RP11-599J14.2, DCAF12L1, CCDC112, PTCH1, TMEM178A, ZCCHC18,
MYEF2, GATM, DACH1, ARGLU1, PLEKHA8, UPF3A, WDR48, BCL7A, ZNF117, POU4F1, RBFOX2, ULK2, ALPK3, DCLK1, NAGK, GABPB1, CDK5R1, TSTD2, SEMA6A, DPYSL3, RP3-403A15.5, CENPVL1, RP11-141O19.1, GTF2IP1, TMTC4,
MACROH2A2, GSK3B, PAFAH1B1, RRN3P1, HDAC2, TAC1, ABAT, STX16-NPEPL1, DMTF1, CHD4, P2RX3, OLFM1, LUC7L3, RIMS3, ZFP90, ZNF682, RTN1, POGZ, HMGB1P16, PBX2, RNF144A, ZSCAN9, ZNF532, PCDH19, TRIM71,
DTX4, ST8SIA2, RP13-346H10.2, LRRN3, HIC2, FYN, LYSMD4, RBMX, MSH5-SAPCD1, ZMAT1, RAB2B, DYNC1I2, CAMK4, RP11-342A23.1, CTC-325H20.7, SCHIP1, RIT2, CTPS2, ARHGAP21, AC006115.6, PTMA, MAGED4, ISLR2, RP11-166N6.3, INTS6L,
DCAF7, NEK3, RPAIN, ZNF662, ZNF512, NOVA1, NWD2, ZCCHC12, CPAP, CTD-3018O17.5, RIMKLB, MAT2A, NALF2, RP11-712C19.1, CRMP1, TMTC2, POLI, RAB11FIP1P1, ACAT2, LRFN5, RP13-685P2.8, CECR2, ZC3H13, CCDC39
